# retrograde transport, endosome to Golgi

Organism: Candida dubliniensis CD36
Source: Gene Ontology annotations
Aspect: biological process
Evidence codes: IEA electronic annotation

The directed movement of membrane-bounded vesicles from endosomes back to the trans-Golgi network where they are recycled for further rounds of transport.

Genes annotated directly: acts upstream of or within, IEA (4):
APL2 APL4 APM1 CD36_30650

Identifier: GO:0042147
Synonyms: retrograde (endosome to Golgi) transport
Parent terms: is a endosomal transport; is a cytosolic transport
